Transcription factor: NKX1-2 (NK1 homeobox 2)
Species: Homo sapiens
Database: ChEA3 tissue library, retina
Content: genes co-expressed with the factor in samples of this tissue

Co-expressed genes (300):
DUX4L25, OTOR, GSTA2, H2BW1, AC007204.3, REG1A, AC009060.2, DNM1P50, ACE2, STN1, RP11-114H24.2, OR4C11, RP1-278E11.3, XAGE2, THAP8, GLUD2, NPM1P23, RP4-641G12.4, FCRL4, MAG, TNNI3, MIOX, RPL26P31, ABCC6P2, GGT2P,
C5orf47, RP11-168P6.2, MYBPC2, TEKT3, C16orf46, EPO, A4GNT, NPIPB6, RP11-401E5.2, HARBI1, HMGB3P17, HTR1E, CYP4F62P, KLK1, NF1P10, RP11-284B18.3, TRIM64, TPRG1, CFHR5, OBSCN-AS1, XXBAC-BPG637J10.3, OR4A2P, GZMB, AOC4P, BPIFB3,
COX6CP15, RP11-226P1.1, C11orf21, AC016629.7, RP4-710L4.2, HNRNPA1P67, SEPTIN12, CTSLP6, RP13-278H16.2, MTCO3P22, ANTXRL, SOST, IGLJ2, GOLGA6D, CD1B, RP11-189G24.2, IGBP1P5, RP11-654F3.1, APOC4-APOC2, RP11-179A10.2, OR2M7, GAPDHP59, LDHBP1, B3GNT6, RP11-1113L8.6,
ICOS, NTF6G, TM4SF4, PRPF19P1, RP11-526D8.7, CH17-132F21.4, MTND1P18, RP11-163O19.16, RP11-81A1.8, RP11-1016B18.1, SERPINB4, MTCO2P18, MTCO2P1, RP11-760D2.13, MTND4P10, CTD-2014N11.3, REG3G, SPDYE7P, UBE2HP1, RP11-472E5.3, CTD-3051L14.14, LARP7P4, RP1-241P17.7, RP1-102E24.6, MTND3P25,
PRAMEF20, HNRNPA1P12, OR6P1, AC023491.2, AC103563.7, RP11-666A1.7, OR4X1, MAGEB18, GATA1, SPZ1, C19orf84, TSGA13, AC005094.2, SYF2P1, RP11-681N23.1, DUSP5P2, CYP2C18, AP000361.2, OR51A4, CCR5, MTND2P22, KRTAP13-1, USP24P1, OR11H13P, ADAD1,
C3orf86P, SOCS5P2, RP11-289I10.3, KRT25, C11orf40, LLNLR-304A6.2, UPK2, MTND4P31, Z95114.7, RP11-568G20.2, MTND6P2, RP11-697E23.1, PPP1R11P1, RP1-43O17.1, TRIM43CP, KRT126P, RP11-548K12.12, MTCO1P22, OR10D3, AC019097.7, TBC1D21, RP11-453N3.7, RP5-937E21.1, RP1-92C4.1, TRMT112P1,
MRPS15P1, GAPDHP27, RPS27P5, MRPS18BP2, RP11-322L17.1, OR10P1, RP11-812E19.10, OR5B1P, RP3-358H7.1, ALLC, OR10H5, RP11-1072N2.2, OR8U1, RP11-393B14.2, CEACAM7, DPEP2, CASP5, SPATA31C1, ARX, FABP12P1, KLK4, GGTLC1, PIK3R6, VIL1, OR52A1,
CDX2, MTND4LP2, KRTAP21-4P, RP3-393B19.1, CUBNP2, HSPE1P14, RP11-576N17.4, PDE4DIPP1, ADGRE3, BTG4P1, RP11-216M21.4, FRG2IP, RP11-212J19.1, C8A, GLULP3, TRDJ2, RP11-955H22.2, AC007969.4, OR5BN2P, SNRPGP6, IGKV5-2, CTD-2314B22.2, OR5G1P, AC016561.1, VN1R4,
ERVW-2, OR10G1P, RP11-149F8.4, TRBV14, RPL31P33, IL2RB, IGLV2-33, GPBAR1, KRTAP19-4, OR7E5P, RP11-490D19.8, MTND3P17, IGLL4P, KIR2DS2, RP1-215K18.4, DDX6P1, OR13F1, GS1-600G8.4, OR5D14, RP11-483E23.9, RP11-266I3.7, IGHV3-63, OR4A41P, AC079395.1, OR5F2P,
ERP27, SDAD1P4, RPSAP64, RP11-152F13.10, OR10X1, OR4K5, TXNP7, HSD3BP1, CLDN25, IGLV10-67, RP11-388E23.4, GAPDHP15, MTND2P14, IGKV1D-37, OR7E46P, AP000351.13, GAPDHP53, CTD-2117L12.3, RP11-72M10.2, ARL2BPP7, TAAR9, OR5H8, RP11-483E23.7, NPM1P11, OR10H1,
OR5D18, BNIP3P41, BNIP3P35, MTND6P5, RP11-386M24.1, REG1B, B3GNT2P1, RP11-395A23.1, IGKV1D-32, CTC-457E21.5, NF1P6, OR4C3, HSPE1P10, API5P2, RPEP2, AC097499.2, GFRAL, RP11-341A22.1, RP11-1036E20.7, RP11-259P15.1, CTD-2160D9.1, RP11-294L11.1, RP11-298E10.1, MTND4P26, MTCO2P20,
IGHV1OR15-9, OR51A2, RASAL3, SLC20A1P1, RP11-132M7.2, OR2Q1P, MIPEPP2, IGKV1D-33, RP11-192C21.3, RP11-169K19.1, IGHD3-16, CSTP2, MTND1P33, RP11-119H12.3, CYP2A7P1, RP11-547M24.1, CTD-2282P23.1, RP11-471G13.2, OR10J1, LINC03052, RP11-486M3.2, OR4A46P, RP11-758I14.2, OR4F5, ADAM6
